Organism: Mus musculus
Source: Enrichr library MGI Mammalian Phenotype 2017
Set type: genes associated with a phenotype

Genes (24):
Cacna1s, Lrp4, Nrg1, Olig2, Atp1a2, Stac3, Fbxo45, Fgf3, Dll1, Chrng, Tshz3, Agrn, Mycn, Ilf3, Fgfrl1, Snap25, Musk, Slc32a1, Dhcr7, Gnas, Ryr1, Myog, Erbb3, Nbea

Gene set: MP:0001404 no spontaneous movement
